Organism: Danio rerio
Source: FishEnrichr library GO Biological Process GeneRIF Predicted zscore
Set type: genes predicted for the term from their co-expression with genes already linked to it

Genes (74):
jdp2b snai1b pdgfrb wnt3a serpinh1b hspb1 gata6 neurod1 fgf3 gli2b msgn1 net1 prickle1a hapln1a klf6a alcamb piezo1 her1 smo plxnb2b vegfd spry4 egfra ltbp3 ccdc80
kdm6ba nkx2-5 lamb1a sulf1 gpc4 foxo3b cdh2 il6st itga5 fgf8a dpt cers2b crispld2 creb3l2 cdx4 il4r.1 tcf21 tfap2c stat3 gli2a foxo6b fosl2 efnb2b hey1 gata5
acvrl1 amotl2a pbx4 kank3 plod1a wnt5b sdc4 hes1 qkia ednraa cnr1 LOC101883726 crabp2b fzd7a nog1 npas4l ackr3b foxc1b cxcl18b ephb4b krt8 pard6gb tll1 greb1

Gene set: regulation of neural retina development (GO:0061074)
